# voltage-gated potassium channel activity involved in ventricular cardiac muscle cell action potential repolarization

Organism: Xenopus tropicalis
Source: Gene Ontology annotations
Aspect: molecular function
Evidence codes: IBA biological aspect of ancestor

Enables the transmembrane transfer of a potassium ion by a voltage-gated channel through the plasma membrane of a ventricular cardiomyocyte contributing to the repolarization phase of an action potential. A voltage-gated channel is a channel whose open state is dependent on the voltage across the membrane in which it is embedded.

Genes annotated directly (1):
- kcne1 (potassium channel, voltage gated subfamily E regulatory beta subunit 1): contributes to, IBA

Identifier: GO:1902282
Synonyms: voltage-dependent potassium channel activity involved in ventricular cardiac muscle cell action potential; voltage-gated potassium ion channel activity involved in ventricular cardiac muscle cell action potential; voltage-sensitive potassium channel involved in ventricular cardiac muscle cell action potential
Parent terms: is a voltage-gated potassium channel activity involved in cardiac muscle cell action potential repolarization
